TSC1-TSC2 complex
Mus musculus, Gene Ontology annotations

A protein complex consisting of at least tumerin and hamartin; its formation may regulate hamartin homomultimer formation. The complex acts as a GTPase activating protein (GAP) for the small GTPase (Rheb), and inhibits the TOR signaling pathway.

Identifier: GO:0033596
Synonyms: tuberin-hamartin complex; tuberous sclerosis complex
Parent terms: is a protein-containing complex; part of cytosol
Aspect: cellular component
Evidence codes: IBA biological aspect of ancestor; IDA direct assay; IEA electronic annotation; ISO sequence orthology; ISS sequence or structural similarity

Genes annotated directly (3):
- Tsc2 (TSC complex subunit 2): part of, IDA PMID:12820960; IEA; IBA; ISO
- Tsc1 (TSC complex subunit 1): is active in, ISO | part of, ISS; IBA; ISO
- Tbc1d7 (TBC1 domain family, member 7): part of, ISS; IBA; IEA; ISO
